Organism: Homo sapiens
Source: Harmonizome dataset COSMIC Cell Line Gene CNV Profiles
Set type: cell line
Association: gene-cell line associations by copy number variation of gene across cell lines
Measurement: copy number variation by microarray

High copy number (277):
C6orf58 THEMIS PTPRK CDK5RAP1 RNF168 MIR4797 LRCH3 TNK2 LMLN DLG1 MIR922 MELTF MELTF-AS1 DRC9 FBXO45 LOC220729 RUBCN SNTA1 DLG1-AS1 DSN1 SDHAP1 RPL35A FYTTD1 BDH1 ANKRD18DP
WDR53 LSG1 ACAP2 TGIF2-RAB5IF SLC51A PCYT1A MIR5692C1 MTCL2 SAMHD1 SLA2 GP5 TLDC2 MYL9 LINC00885 LINC00887 RAB5IF NECAB3 TM4SF19-DYNLT2B NDRG3 ACTL10 PIGX PIGZ ZDHHC19 VSTM2L PPP1R2
UBXN7 MUC20 CEP19 TFRC PAK2 SENP5 FAM43A NCBP2 E2F1 MUC4 CHMP4B ATP13A3 TTI1 CPN2 NCBP2AS2 RBL1 DYNLT2B TGIF2 TM4SF19 MROH8 LRRC15 C20orf144 TMEM44-AS1 ST6GAL1 TGM2
ATP13A3-DT HES1 LOC100507391 RPRD1B XXYLT1-AS2 ZNF341 RPL39L CTNNBL1 ROMO1 SPAG4 TMEM44 DGKG RPN2 GHRH CBFA2T2 ADIPOQ DLGAP4 NFS1 CPNE1 FER1L4 RBM12 ADIPOQ-AS1 LOC100287792 PXMP4 XXYLT1
MANBAL ERGIC3 KIAA1755 SRC RBM39 RTP1 LBP SNORA4 DNAJB11 SNORD2 MASP1 SNORA71C CRYGS NORAD SNORA71B SNORA71A TBCCD1 TRA2B ETV5 RTP4 BPI SNORA71D AAR2 RALGAPB LOC253573
RALY SNHG17 EIF4A2 SNHG11 LINC00489 ASIP AHSG EPB41L1 HRG EIF2S2 FETUB MIR4755 SNORA81 RFC4 NMRAL2P SCAND1 PHF20 EIF6 LIPH SENP2 IGF2BP2-AS1 SACK1C THPO FAM131A ABCC5
PROCR MAP6D1 CHRD HTR3D ABCC5-AS1 GDF5 CNBD2 IGF2BP2 PARL GDF5-AS1 MMP24OS DPPA2P3 TMEM41A CLCN2 POLR2H C20orf173 MMP24 CEP250 MIR499A HTR3E DVL3 AHCY MIR499B VWA5B2 MAGEF1
PSMD2 HTR3C BLCAP EHHADH-AS1 MAP3K13 EIF2B5 YEATS2 ABCF3 EPHB3 EDEM2 ECE2 EHHADH MIR1224 CAMK2N2 LOC647323 ALG3 TRPC4AP AP2M1 NNAT EIF4G1 KLHL24 GSS KLHL6 MYH7B ACSS2
SNHG33 C3orf70 SNORD66 GGT7 DYNLRB1 OPA1-AS1 MAP1LC3A MIR644A OPA1 VPS8 B3GNT5 UQCRFS1 HMGB3P1 TP53INP2 NCOA6 PLAAT1 LAMP3 MCF2L2 ITCH PIGU ATP13A5 ATP13A4 MGC2889 ANKRD7 NAA38
ASZ1 CFTR WNT2 CTTNBP2 ST7-OT3 ST7-AS2 SNORD56 ST7-AS1 ST7 VSTM2B LOC284395 ST7-OT4 MET CAPZA2 LAMA2 ARHGAP18 MCHR2 PLG MAP3K4 PRKN AGPAT4 AGPAT4-IT1 FAM157A SDHAP2 APOD
MIR570 CCDC50 PYDC2 UTS2B OSTN KNG1 SNAR-I GMNC BCL6 SST RTP2 LOC100131635 CLDN16 CLDN1 TPRG1-AS2 MIR944 P3H2 IL1RAP TMEM207 TP63 FLJ42393 TPRG1 LPP-AS2 MB21D2 LPP
SNORA63 FGF12

Low copy number (7):
FAM225B, NAP1L3, FAM133A, PSG6, CNTNAP3B, PSG4, LOC284344

Set: NCI-H1648
disease: adenocarcinoma (lung primary) (Cell Line Ontology, CLO_0008006)
